# Glutaredoxins (GRX)

Organism: Drosophila melanogaster
Source: FlyBase gene groups

Members (4):
- Grx1 (Glutaredoxin 1)
- Grx1t (Glutaredoxin 1, testis-specific)
- Grx3 (Glutaredoxin 3)
- Grx5 (Glutaredoxin 5)

Identifier: FBgg0001699
Parent terms: subgroup of Sulfur oxidoreductases, disulfide as acceptor (OXRSD)
